XPO6 (Homo sapiens): relations recorded in MSigDB transcription factor motif sets

XPO6 has its expression controlled by AHR; ESR1; GATA1; GATA3; GATA6; JUN; LMO2; SF1.